# AGO3

Organism: Homo sapiens
Source: miEAA, miRTarBase mature

microRNAs (178):
hsa-let-7b-5p, hsa-miR-103a-3p, hsa-miR-106a-3p, hsa-miR-106a-5p, hsa-miR-106b-5p, hsa-miR-107, hsa-miR-1178-3p, hsa-miR-122-5p, hsa-miR-1237-3p, hsa-miR-1245a, hsa-miR-1248, hsa-miR-125a-3p, hsa-miR-126-5p, hsa-miR-129-5p, hsa-miR-1295a, hsa-miR-1304-3p, hsa-miR-1306-5p, hsa-miR-130a-3p, hsa-miR-130b-3p, hsa-miR-1343-3p, hsa-miR-143-5p, hsa-miR-1468-3p, hsa-miR-148a-3p, hsa-miR-148b-3p, hsa-miR-150-5p,
hsa-miR-152-3p, hsa-miR-17-5p, hsa-miR-1825, hsa-miR-1827, hsa-miR-186-3p, hsa-miR-1976, hsa-miR-19a-3p, hsa-miR-19b-3p, hsa-miR-203b-3p, hsa-miR-20a-5p, hsa-miR-20b-5p, hsa-miR-2115-5p, hsa-miR-212-5p, hsa-miR-214-5p, hsa-miR-219b-3p, hsa-miR-23a-5p, hsa-miR-23b-5p, hsa-miR-24-3p, hsa-miR-300, hsa-miR-301a-3p, hsa-miR-301b-3p, hsa-miR-302a-3p, hsa-miR-302b-3p, hsa-miR-302c-3p, hsa-miR-302d-3p,
hsa-miR-302e, hsa-miR-302f, hsa-miR-3135b, hsa-miR-3180-5p, hsa-miR-323a-3p, hsa-miR-329-3p, hsa-miR-362-3p, hsa-miR-3652, hsa-miR-3663-5p, hsa-miR-3666, hsa-miR-3672, hsa-miR-372-3p, hsa-miR-373-3p, hsa-miR-378a-5p, hsa-miR-381-3p, hsa-miR-382-3p, hsa-miR-383-3p, hsa-miR-3934-5p, hsa-miR-3941, hsa-miR-410-3p, hsa-miR-4252, hsa-miR-4279, hsa-miR-4284, hsa-miR-4294, hsa-miR-4295,
hsa-miR-4312, hsa-miR-4430, hsa-miR-4466, hsa-miR-4485-5p, hsa-miR-4528, hsa-miR-454-3p, hsa-miR-455-3p, hsa-miR-4634, hsa-miR-4635, hsa-miR-4639-3p, hsa-miR-4680-5p, hsa-miR-4686, hsa-miR-4698, hsa-miR-4715-3p, hsa-miR-4722-5p, hsa-miR-4727-5p, hsa-miR-4731-5p, hsa-miR-4740-3p, hsa-miR-4746-3p, hsa-miR-4757-5p, hsa-miR-4768-3p, hsa-miR-4769-3p, hsa-miR-4789-5p, hsa-miR-4795-3p, hsa-miR-485-3p,
hsa-miR-5003-3p, hsa-miR-5007-3p, hsa-miR-504-3p, hsa-miR-5089-5p, hsa-miR-512-3p, hsa-miR-516a-3p, hsa-miR-516b-3p, hsa-miR-519d-3p, hsa-miR-520a-3p, hsa-miR-520a-5p, hsa-miR-520b-3p, hsa-miR-520c-3p, hsa-miR-520d-3p, hsa-miR-520e-3p, hsa-miR-525-5p, hsa-miR-526b-3p, hsa-miR-539-3p, hsa-miR-548aj-5p, hsa-miR-548aw, hsa-miR-548c-3p, hsa-miR-548f-5p, hsa-miR-548g-5p, hsa-miR-548x-5p, hsa-miR-551b-5p, hsa-miR-5589-5p,
hsa-miR-5689, hsa-miR-603, hsa-miR-6131, hsa-miR-619-5p, hsa-miR-624-3p, hsa-miR-640, hsa-miR-6506-5p, hsa-miR-6511b-5p, hsa-miR-6513-3p, hsa-miR-6514-3p, hsa-miR-652-3p, hsa-miR-660-3p, hsa-miR-6744-3p, hsa-miR-675-5p, hsa-miR-6752-3p, hsa-miR-6778-3p, hsa-miR-6783-3p, hsa-miR-6790-3p, hsa-miR-6791-3p, hsa-miR-6793-3p, hsa-miR-6794-3p, hsa-miR-6807-5p, hsa-miR-6808-5p, hsa-miR-6811-3p, hsa-miR-6811-5p,
hsa-miR-6817-5p, hsa-miR-6821-3p, hsa-miR-6828-3p, hsa-miR-6829-3p, hsa-miR-6843-3p, hsa-miR-6847-3p, hsa-miR-6848-3p, hsa-miR-6864-3p, hsa-miR-6866-5p, hsa-miR-6868-3p, hsa-miR-6878-3p, hsa-miR-6887-3p, hsa-miR-6890-3p, hsa-miR-6893-5p, hsa-miR-7106-3p, hsa-miR-7113-3p, hsa-miR-7158-3p, hsa-miR-7162-5p, hsa-miR-764, hsa-miR-767-3p, hsa-miR-7977, hsa-miR-8055, hsa-miR-8063, hsa-miR-8079, hsa-miR-8485,
hsa-miR-877-5p, hsa-miR-93-5p, hsa-miR-940
